Organism: Homo sapiens
Source: Rat Genome Database disease ontology annotations
Evidence codes: IAGP association of genotype and phenotype

Genes annotated directly (2):
- WNT1 (Wnt family member 1): IAGP from ClinVar; IAGP from ClinVar PMID:23434763; IAGP from ClinVar PMID:23499309; 2 more | susceptibility, IAGP from OMIM
- GBE1 (1,4-alpha-glucan branching enzyme 1): IAGP from ClinVar PMID:25741868

Disease: osteogenesis imperfecta type 15
An osteogenesis imperfecta that has material basis in mutation in the WNT1 gene on chromosome 12q13.
Identifier: DOID:0110347
Synonyms: OI15; OI, type XV; osteogenesis imperfecta type XV
Parent terms: is a autosomal recessive disease; is a osteogenesis imperfecta
